Organism: Bos taurus
Source: Gene Ontology annotations
Aspect: biological process
Evidence codes: IBA biological aspect of ancestor; IEA electronic annotation; ISS sequence or structural similarity

Genes annotated directly (4):
- NRP2 (neuropilin 2): involved in, ISS
- PDGFA (platelet derived growth factor subunit A): involved in, ISS
- SLIT1 (slit guidance ligand 1): involved in, IBA; IEA
- SLIT2 (slit guidance ligand 2): involved in, IBA; IEA

Genes annotated directly: involved in, IBA (9):
- RTN4RL1 (reticulon 4 receptor like 1)
- SEMA3A (semaphorin 3A)
- SEMA3B (semaphorin 3B)
- SEMA3C (semaphorin 3C)
- SEMA3E (semaphorin 3E)
- SEMA3G (semaphorin 3G)
- SEMA4A (semaphorin 4A)
- SEMA4B (semaphorin 4B)
- SEMA4D (semaphorin 4D)

Genes annotated directly: involved in, IEA (13):
APOA1, SEMA6D, EFNA5, FLRT3, PLXNA4, NRG3, EPHA7, FLRT2, RHOA, SEMA6A, SEMA5B, SEMA5A, SEMA6C

Further genes annotated to more specific terms (2):
- WNT5A (Wnt family member 5A)
- NTN1 (netrin 1)

GO term: negative chemotaxis
The directed movement of a motile cell or organism towards a lower concentration of a chemical.
Identifier: GO:0050919
Synonyms: chemoaversion; chemorepulsion
Parent terms: is a chemotaxis
Child terms with annotated genes: chemorepulsion of axon (2)
